negative regulation of cysteine-type endopeptidase activity (GO:2000117)
Homo sapiens, miEAA, GO Annotations indirect mature

microRNAs (31):
hsa-miR-124-3p, hsa-miR-130b-5p, hsa-miR-136-5p, hsa-miR-148a-5p, hsa-miR-181a-5p, hsa-miR-214-3p, hsa-miR-26b-5p, hsa-miR-3191-5p, hsa-miR-335-5p, hsa-miR-3664-5p, hsa-miR-3684, hsa-miR-412-3p, hsa-miR-4303, hsa-miR-4743-3p, hsa-miR-4753-3p, hsa-miR-4762-3p, hsa-miR-4768-5p, hsa-miR-4778-5p, hsa-miR-6728-3p, hsa-miR-6740-3p, hsa-miR-6754-3p, hsa-miR-6809-3p, hsa-miR-6817-3p, hsa-miR-6833-3p, hsa-miR-6837-3p,
hsa-miR-6845-3p, hsa-miR-6873-3p, hsa-miR-7110-3p, hsa-miR-93-5p, hsa-miR-942-5p, hsa-miR-98-5p
